Organism: Homo sapiens
Source: miEAA, GO Annotations mature

microRNAs (2):
- hsa-miR-15b-5p
- hsa-miR-16-5p

microRNA set: branching involved in blood vessel morphogenesis (GO:0001569)
